# mechanosensory neuron of posterior scutellar bristle

Organism: Drosophila melanogaster
Source: FlyBase phenotype annotations (phenotypic class, or the anatomical structure affected)

Mechanosensory neuron that innervates the posterior scutellar bristle in the adult thorax. It fasciculates with the posterior dorsal mesothoracic nerve, extends ventrally and medially, bifurcates and follows the main course of the pathway anteriorly, with a very short branch that extends to the prothoracic neuromere, and posteriorly, up to the abdominal ganglion. The main crossbranch extends contralaterally. Occasionally, a metathoracic crossbranch is observed.

Genes whose perturbation gives this phenotype (1):
- Wnk (Wnk kinase): Wnk<G1286> (adult stage, somatic clone) PMID:34384519; Wnk<F1183> (adult stage, somatic clone) PMID:34384519

Identifier: FBbt:00111223
Parent terms: is a adult thoracic mechanosensory chaeta neuron
